# RNA splicing, via endonucleolytic cleavage and ligation

Organism: Rattus norvegicus
Source: Gene Ontology annotations
Aspect: biological process
Evidence codes: ISO sequence orthology

Splicing of RNA via recognition of the folded RNA structure that brings the 5' and 3' splice sites into proximity and cleavage of the RNA at both the 3' and 5' splice sites by an endonucleolytic mechanism, followed by ligation of the exons.

Genes annotated directly (2):
- Rtcb (RNA 2',3'-cyclic phosphate and 5'-OH ligase): involved in, ISO
- Zbtb8os (zinc finger and BTB domain containing 8 opposite strand): involved in, ISO

Further genes annotated to more specific terms (11):
- Rtraf (RNA transcription, translation and transport factor)
- Trpt1 (tRNA phosphotransferase 1)
- Ddx1 (DEAD-box helicase 1)
- Ern1 (endoplasmic reticulum to nucleus signaling 1)
- Tsen15 (tRNA splicing endonuclease subunit 15)
- Clp1 (cleavage factor polyribonucleotide kinase subunit 1)
- Tsen2 (tRNA splicing endonuclease subunit 2)
- Pyroxd1 (pyridine nucleotide-disulphide oxidoreductase domain 1)
- Tslig2 (tRNA splicing ligase complex subunit 2)
- Tsen34 (tRNA splicing endonuclease subunit 34)
- Tsen54 (tRNA splicing endonuclease subunit 54)

Identifier: GO:0000394
Parent terms: is a RNA splicing
Child terms with annotated genes: RNA exon ligation (3); tRNA splicing, via endonucleolytic cleavage and ligation (12); mRNA splicing, via endonucleolytic cleavage and ligation (3)
